Organism: Homo sapiens
Source: Harmonizome dataset GO Biological Process Annotations 2025
Set type: biological process
Association: gene-biological process associations from curated gene annotations
Measurement: association by literature curation

Genes (8):
B3GNT2, B3GNT3, B3GNT4, B3GNT6, B3GNT7, B3GNT8, B3GNT9, B4GAT1

Gene set: poly-N-acetyllactosamine biosynthetic process
The chemical reactions and pathways resulting in the formation of poly-N-acetyllactosamine, a carbohydrate composed of N-acetyllactosamine repeats (Gal-beta-1,4-GlcNAc-beta-1,3)n. (Gene Ontology, GO_0030311)
Link: http://amigo.geneontology.org/amigo/term/GO:0030311
